Organism: Homo sapiens
Source: Harmonizome dataset GWASdb SNP-Phenotype Associations
Set type: phenotype
Association: gene-phenotype associations by manual GWAS curation
Measurement: genetic association by data aggregation from genome-wide association and other genetic association studies

Genes (42):
EPHA5, XKR4, PITPNA, FGD4, LIMK2, TRIO, CLEC12B, STK32B, STAT6, CACNB2, PPP3CA, SETBP1, GLIS3, PALLD, PTPRT, SGCG, SPIDR, ERBB4, SLCO1B1, MISP, PRKN, EPHA6, METTL4, PARVG, BSX,
ADISSP, SCNN1A, LOC100505718, ELP3, WDR64, CHURC1, ABCC9, LRRC4C, TRIM58, GLIS1, HYDIN, PCNT, RANBP9, LRRTM1, PDE1A, WDFY2, KDM4C

Set: abnormal peripheral nervous system morphology
Link: http://jjwanglab.org/gwasdb/gwasdb2/gwasdb2/go_trait/HP:0000759
